cholesterol homeostasis
Candida parapsilosis CDC317, Gene Ontology annotations

Any process involved in the maintenance of an internal steady state of cholesterol within an organism or cell.

Identifier: GO:0042632
Parent terms: is a sterol homeostasis
Aspect: biological process
Evidence codes: IEA electronic annotation

Genes annotated directly (1):
- CPAR2_212950 (uncharacterized protein): acts upstream of or within, IEA
